Organism: Danio rerio
Source: Alliance of Genome Resources disease annotations
Evidence codes: IEA electronic annotation

Associated genes (1):
- cnpy3 (canopy FGF signaling regulator 3): implicated via orthology, IEA based on CNPY3 (Hsa)

Disease: developmental and epileptic encephalopathy 60
A developmental and epileptic encephalopathy characterized by onset of infantile spasms, seizures, or myoclonus in the first months of life, hypsarrhythmia on EEG, and severe global developmental delay that has material basis in homozygous or compound heterozygous mutation in the CNPY3 gene on chromosome 6p.
Identifier: DOID:0080432
Synonyms: DEE60; early infantile epileptic encephalopathy 60; EIEE60
Parent terms: is a early infantile epileptic encephalopathy; is a autosomal recessive disease; is a developmental and epileptic encephalopathy
